microRNA set: toll-like receptor 4 signaling pathway (GO:0034142)
Species: Homo sapiens
Database: miEAA, GO Annotations indirect mature

microRNAs (204):
hsa-miR-302c-3p, hsa-miR-512-3p, hsa-miR-146a-5p, hsa-miR-6890-3p, hsa-miR-4496, hsa-miR-3155b, hsa-miR-520e-3p, hsa-miR-20b-5p, hsa-miR-4635, hsa-miR-373-3p, hsa-miR-6512-3p, hsa-miR-4731-5p, hsa-miR-92b-3p, hsa-miR-526b-5p, hsa-miR-340-3p, hsa-miR-4684-5p, hsa-miR-548ae-3p, hsa-miR-1226-5p, hsa-miR-6787-3p, hsa-miR-4726-3p, hsa-miR-6866-3p, hsa-miR-4701-5p, hsa-miR-4325, hsa-miR-3190-5p, hsa-miR-4772-3p,
hsa-miR-5586-3p, hsa-miR-5189-5p, hsa-miR-323a-5p, hsa-miR-548ah-3p, hsa-miR-6734-5p, hsa-miR-215-5p, hsa-miR-302d-3p, hsa-miR-942-5p, hsa-miR-302b-3p, hsa-miR-4261, hsa-miR-508-5p, hsa-miR-661, hsa-miR-367-3p, hsa-miR-5690, hsa-miR-106b-5p, hsa-miR-548h-3p, hsa-miR-548ac, hsa-miR-4666a-3p, hsa-miR-6843-3p, hsa-miR-6506-5p, hsa-miR-16-5p, hsa-miR-149-5p, hsa-miR-3187-5p, hsa-miR-93-3p, hsa-miR-335-5p,
hsa-miR-939-3p, hsa-miR-6849-3p, hsa-miR-4738-3p, hsa-miR-3187-3p, hsa-miR-8485, hsa-miR-203b-3p, hsa-miR-1226-3p, hsa-miR-6771-3p, hsa-miR-192-5p, hsa-miR-5571-5p, hsa-miR-3934-5p, hsa-miR-548bb-3p, hsa-miR-548x-3p, hsa-miR-378a-5p, hsa-miR-17-5p, hsa-miR-6829-3p, hsa-miR-3685, hsa-miR-20a-5p, hsa-miR-6821-3p, hsa-miR-338-5p, hsa-miR-6130, hsa-miR-29a-3p, hsa-miR-4694-3p, hsa-miR-8086, hsa-miR-106a-5p,
hsa-miR-1-3p, hsa-miR-484, hsa-miR-1915-3p, hsa-miR-551b-5p, hsa-miR-6875-5p, hsa-miR-203a-3p, hsa-miR-630, hsa-miR-1295b-3p, hsa-miR-7847-3p, hsa-miR-5089-5p, hsa-miR-6817-3p, hsa-miR-548am-3p, hsa-miR-495-3p, hsa-miR-5589-5p, hsa-miR-7158-3p, hsa-miR-142-3p, hsa-miR-744-5p, hsa-miR-4789-3p, hsa-miR-520h, hsa-miR-122-5p, hsa-miR-222-3p, hsa-miR-125a-3p, hsa-miR-6720-5p, hsa-miR-519d-3p, hsa-miR-588,
hsa-miR-150-5p, hsa-miR-520b-3p, hsa-miR-520g-3p, hsa-miR-3658, hsa-miR-4659b-3p, hsa-miR-21-5p, hsa-miR-25-3p, hsa-miR-6801-5p, hsa-miR-1250-3p, hsa-miR-619-5p, hsa-let-7b-5p, hsa-miR-4680-5p, hsa-miR-196a-3p, hsa-miR-6129, hsa-miR-640, hsa-miR-6848-3p, hsa-miR-93-5p, hsa-miR-6131, hsa-miR-6127, hsa-miR-1224-3p, hsa-miR-188-5p, hsa-miR-145-5p, hsa-miR-548d-3p, hsa-miR-6764-5p, hsa-miR-330-5p,
hsa-miR-6736-3p, hsa-miR-146b-5p, hsa-miR-3157-5p, hsa-miR-5587-5p, hsa-miR-181b-2-3p, hsa-miR-26b-5p, hsa-miR-766-3p, hsa-miR-155-5p, hsa-miR-384, hsa-miR-1468-3p, hsa-miR-302a-3p, hsa-miR-502-3p, hsa-miR-338-3p, hsa-miR-3911, hsa-miR-5001-3p, hsa-miR-520c-3p, hsa-let-7i-5p, hsa-miR-3663-5p, hsa-miR-193b-3p, hsa-miR-548z, hsa-miR-6790-3p, hsa-miR-526b-3p, hsa-miR-6836-3p, hsa-miR-4446-5p, hsa-miR-4659a-3p,
hsa-miR-548j-3p, hsa-miR-520d-3p, hsa-miR-6807-5p, hsa-miR-548aq-3p, hsa-miR-7-5p, hsa-miR-132-3p, hsa-miR-612, hsa-miR-1285-3p, hsa-miR-92a-3p, hsa-miR-7703, hsa-miR-129-5p, hsa-miR-4698, hsa-miR-6133, hsa-miR-32-5p, hsa-miR-22-3p, hsa-miR-4510, hsa-miR-6827-3p, hsa-miR-4755-3p, hsa-miR-302e, hsa-miR-6747-3p, hsa-miR-4435, hsa-miR-548s, hsa-miR-155-3p, hsa-miR-5580-3p, hsa-miR-6834-5p,
hsa-miR-4279, hsa-miR-6860, hsa-miR-6715b-3p, hsa-miR-6077, hsa-miR-192-3p, hsa-miR-146b-3p, hsa-miR-372-3p, hsa-miR-423-3p, hsa-miR-3155a, hsa-miR-6840-3p, hsa-miR-504-3p, hsa-miR-186-3p, hsa-miR-363-3p, hsa-miR-1304-3p, hsa-miR-5688, hsa-miR-6791-3p, hsa-miR-3126-5p, hsa-miR-328-3p, hsa-miR-764, hsa-miR-4454, hsa-miR-501-3p, hsa-miR-4742-3p, hsa-miR-3650, hsa-miR-548g-3p, hsa-miR-548aj-3p,
hsa-miR-876-3p, hsa-miR-1228-3p, hsa-miR-520a-3p, hsa-miR-6778-3p
